Organism: Mus musculus
Source: Gene Ontology annotations
Aspect: biological process
Further genes annotated only to more specific terms: 437
Evidence codes: IGI genetic interaction; IMP mutant phenotype; ISO sequence orthology; ISS sequence or structural similarity

Genes annotated directly (4):
- Casp8 (caspase 8): acts upstream of or within, IGI with Vhl PMID:15456877
- Ppia (peptidylprolyl isomerase A): involved in, ISS; ISO
- Vhl (von Hippel-Lindau tumor suppressor): acts upstream of or within, IGI with Casp8 PMID:15456877
- Pmp22 (peripheral myelin protein 22): acts upstream of or within, IMP PMID:23847051

GO term: regulation of apoptotic signaling pathway
Any process that modulates the frequency, rate or extent of apoptotic signaling pathway.
Identifier: GO:2001233
Synonyms: regulation of apoptotic signalling pathway
Parent terms: is a regulation of signal transduction; is a regulation of apoptotic process
Regulates: regulates apoptotic signaling pathway
Child terms with annotated genes: negative regulation of apoptotic signaling pathway (253); positive regulation of apoptotic signaling pathway (179); regulation of extrinsic apoptotic signaling pathway (179); regulation of intrinsic apoptotic signaling pathway (198)
